Gene set: march
Species: Homo sapiens
Database: Harmonizome dataset GeneRIF Biological Term Annotations
Set type: biological term
Association: gene-biological term associations from literature-supported statements describing functions of genes
Measurement: association by literature curation

Genes (12):
MARCHF8, MARCHF4, MARCHF7, TFRC, MARCHF1, CD81, CD44, BCAP31, HLA-DOB, ULBP1, TSLP, IL13
